Small cell osteosarcoma
Homo sapiens, DisGeNET, all sources

UMLS: C0279622
Class: Neoplastic Process

Score below 0.1, mostly text-mined (13):
- EWSR1 (EWS RNA binding protein 1)
- FLI1 (Fli-1 proto-oncogene, ETS transcription factor)
- FLII (FLII actin remodeling protein)
- FUS (FUS DNA/RNA binding protein)
- CD99 (CD99 molecule (Xg blood group))
- PAX7 (paired box 7)
- SPARC (secreted protein acidic and cysteine rich)
- TP53 (tumor protein p53)
- CIC (capicua transcriptional repressor)
- SATB2 (SATB homeobox 2)
- BCOR (BCL6 corepressor)
- CREB3L1 (cAMP responsive element binding protein 3 like 1)
- DUX4 (double homeobox 4)
